chromosome 16p11.2 deletion syndrome, 220-kb
Homo sapiens, Alliance of Genome Resources disease annotations

A chromosomal deletion syndrome that is characterized by developmental delay, mild intellectual disability and autism spectrum disorder and that has material basis in a partial deletion of the short arm of chromosome 16, specifically a deletion of a 220-kb region on chromosome 16p11.2 (chr16:28.73-28.95 Mb) encompassing approximately 9 genes, including the SH2B1 gene.

Identifier: DOID:0060398
Synonyms: chromosome 16p11.2 deletion syndrome; distal 16p11.2 microdeletion syndrome
Parent terms: is a chromosomal deletion syndrome
Evidence codes: IEA electronic annotation

Associated genes (3):
- SH2B2 (SH2B adaptor protein 2): implicated via orthology, IEA based on Lnk (Dme)
- SH2B1 (SH2B adaptor protein 1): implicated via orthology, IEA based on Lnk (Dme)
- SH2B3 (SH2B adaptor protein 3): implicated via orthology, IEA based on Lnk (Dme)
